PMC6314014 F2
Homo sapiens, Enrichr library PFOCR Pathways 2023

Study: PMC6314014
Set type: genes read from a pathway figure of a published paper
Resource: https://pfocr.wikipathways.org/

Genes (22):
- AEBP1 (AE binding protein 1)
- BGN (biglycan)
- CR1 (complement C3b/C4b receptor 1 (Knops blood group))
- CTSK (cathepsin K)
- ELN (elastin)
- FCGRT (Fc gamma receptor and transporter)
- FSTL1 (follistatin like 1)
- GJA1 (gap junction protein alpha 1)
- HSPG2 (heparan sulfate proteoglycan 2)
- LOXL1 (lysyl oxidase like 1)
- LRG1 (leucine rich alpha-2-glycoprotein 1)
- MMP2 (matrix metallopeptidase 2)
- NAMPT (nicotinamide phosphoribosyltransferase)
- NID1 (nidogen 1)
- NRP1 (neuropilin 1)
- PCOLCE (procollagen C-endopeptidase enhancer)
- SCARF2 (scavenger receptor class F member 2)
- SERPINF1 (serpin family F member 1)
- SPSB1 (splA/ryanodine receptor domain and SOCS box containing 1)
- TGFB3 (transforming growth factor beta 3)
- TIMP1 (TIMP metallopeptidase inhibitor 1)
- VEGFA (vascular endothelial growth factor A)
